Organism: Mus musculus
Source: Gene Ontology annotations
Aspect: biological process
Evidence codes: IBA biological aspect of ancestor; IC inferred by curator; IDA direct assay; IEA electronic annotation

Genes annotated directly (6):
- Park7 (Parkinson disease (autosomal recessive, early onset) 7): involved in, IBA
- Glo1 (glyoxalase 1): acts upstream of or within, IC (occurs in astrocyte) PMID:22171037; IC PMID:7323947
- Pnkd (paroxysmal nonkinesiogenic dyskinesia): involved in, IEA
- Haghl (hydroxyacylglutathione hydrolase-like): involved in, IEA
- Gatd1 (glutamine amidotransferase like class 1 domain containing 1): involved in, IBA
- Hagh (hydroxyacyl glutathione hydrolase): acts upstream of or within, IC PMID:1914521; IC (occurs in astrocyte) PMID:22171037 | involved in, IDA PMID:22171037; IEA

GO term: methylglyoxal catabolic process
The chemical reactions and pathways resulting in the breakdown of methylglyoxal, CH3-CO-CHO, the aldehyde of pyruvic acid.
Identifier: GO:0051596
Synonyms: methylglyoxal breakdown; methylglyoxal catabolism; methylglyoxal degradation
Parent terms: is a methylglyoxal metabolic process; is a ketone catabolic process; is a aldehyde catabolic process; is a cellular detoxification of methylglyoxal
